# Aspiration Pneumonia

Organism: Homo sapiens
Source: DisGeNET, all sources
Class: Disease or Syndrome

Score 0.3 or more (1):
NOS2

Score 0.1 to 0.3 (18):
- EDN1 (endothelin 1)
- CXCL1 (C-X-C motif chemokine ligand 1)
- CXCL2 (C-X-C motif chemokine ligand 2)
- IL1A (interleukin 1 alpha)
- TNF (tumor necrosis factor)
- CHAT (choline O-acetyltransferase)
- TIMM8A (translocase of inner mitochondrial membrane 8A)
- PMM2 (phosphomannomutase 2)
- TAF1 (TATA-box binding protein associated factor 1)
- UBB (ubiquitin B)
- LZTR1 (leucine zipper like post translational regulator 1)
- KMT2B (lysine methyltransferase 2B)
- AFF4 (ALF transcription elongation factor 4)
- SAMD9 (sterile alpha motif domain containing 9)
- TBC1D24 (TBC1 domain family member 24)
- GRHL3 (grainyhead like transcription factor 3)
- PANK2 (pantothenate kinase 2)
- NADK2 (NAD kinase 2, mitochondrial)

Score below 0.1, mostly text-mined (13):
- TAC1 (tachykinin precursor 1)
- ALB (albumin)
- CAT (catalase)
- CRP (C-reactive protein)
- ACE (angiotensin I converting enzyme)
- DPP4 (dipeptidyl peptidase 4)
- ESD (esterase D)
- IL1B (interleukin 1 beta)
- KDR (kinase insert domain receptor)
- MECP2 (methyl-CpG binding protein 2)
- MYH2 (myosin heavy chain 2)
- NLRP3 (NLR family pyrin domain containing 3)
- PLF (Pulmonary function)

UMLS: C0032290
